microRNA set: GO0005134 interleukin 2 receptor binding
Species: Homo sapiens
Database: miEAA, miRWalk GO mature

microRNAs (12):
- hsa-let-7b-5p
- hsa-let-7e-5p
- hsa-miR-1-3p
- hsa-miR-132-3p
- hsa-miR-181c-5p
- hsa-miR-193b-3p
- hsa-miR-222-3p
- hsa-miR-324-5p
- hsa-miR-484
- hsa-miR-615-3p
- hsa-miR-7-5p
- hsa-miR-92a-3p
